SMN complex
Mus musculus, Gene Ontology annotations

A protein complex that contains the survival motor neuron (SMN) protein and at least eight additional integral components, including the Gemin2-8 and Unrip proteins; the complex is found in the cytoplasm and in nuclear Gems, and is involved in spliceosomal snRNP assembly in the cytoplasm and in pre-mRNA splicing in the nucleus.

Identifier: GO:0032797
Synonyms: SMN core complex; survival motor neuron complex
Parent terms: is a Sm-like protein family complex; part of SMN-Sm protein complex
Aspect: cellular component
Evidence codes: IBA biological aspect of ancestor; IEA electronic annotation; ISO sequence orthology; ISS sequence or structural similarity

Genes annotated directly (6):
- Fmr1 (fragile X messenger ribonucleoprotein 1): colocalizes with, ISO
- Gemin4 (gem nuclear organelle associated protein 4): part of, IEA; ISO
- Gemin5 (gem nuclear organelle associated protein 5): part of, ISS; IBA; ISO
- Gemin7 (gem nuclear organelle associated protein 7): part of, ISS; IEA; ISO
- Gemin8 (gem nuclear organelle associated protein 8): part of, IEA; ISS; IBA; ISO
- Smn1 (survival motor neuron 1): part of, ISS; IBA; ISO

Genes annotated directly: part of, ISS; IBA; IEA; ISO (4):
Ddx20, Gemin2, Gemin6, Strap
